Rora (RAR-related orphan receptor alpha)
Mus musculus, DoRothEA, low-confidence levels D and E

Confidence scale: A (highest, curated) to E (lowest, predicted from motifs or co-expression)

Confidence D, negative mode of regulation (1):
- Npsr1 (neuropeptide S receptor 1)

Confidence D, positive mode of regulation (15):
Apoa5, Cyp19a1, E2f1, Epo, Nr1d1, Pparg, Sult2a1, Sult2a2, Sult2a3, Sult2a4, Sult2a5, Sult2a6, Sult2a7, Sult2a8, Tuba1b
